# chemical synaptic transmission

Organism: Danio rerio
Source: ZFIN single-gene phenotypes, by affected structure or process
Aspect: biological process

The vesicular release of classical neurotransmitter molecules from a presynapse, across a chemical synapse, the subsequent activation of neurotransmitter receptors at the postsynapse of a target cell (neuron, muscle, or secretory cell) and the effects of this activation on the postsynaptic membrane potential and ionic composition of the postsynaptic cytosol. This process encompasses both spontaneous and evoked release of neurotransmitter and all parts of synaptic vesicle exocytosis. Evoked transmission starts with the arrival of an action potential at the presynapse.

Genes whose perturbation gives this phenotype (4):
- nrxn2a (neurexin 2a): (process quality) ns9Tg + MO4-nrxn2a ZDB-PUB-131218-30
- slc17a6b (solute carrier family 17 member 6b): (amplitude) slc17a6b<tc257z/tc257z> ZDB-PUB-070122-7; (decreased intensity) slc17a6b<tc257z/tc257z> ZDB-PUB-070122-7
- slc17a8 (solute carrier family 17 member 8): (disrupted) slc17a8<vo1/vo1>; nl1Tg ZDB-PUB-080309-24
- synj1 (synaptojanin 1): (disrupted) synj1<tQ296X/tQ296X> ZDB-PUB-090511-26

Further genes annotated to more specific terms (15):
ache, cacna1ab, cacna1da, chata, chrna1, chrnd, chrne, dmxl2, fus, glra4a, glrbb, hrh3, lrp4, slc6a9, syt2b

Identifier: GO:0007268
Parent terms: is a anterograde trans-synaptic signaling
Child terms with annotated genes: neurotransmitter secretion (1); neuron-neuron synaptic transmission (3); synaptic transmission, cholinergic (3); neuromuscular synaptic transmission (6); synaptic transmission, glycinergic (2); synaptic transmission, serotonergic (1); chemical synaptic transmission, postsynaptic (1)
